Organism: Saccharomyces cerevisiae
Source: YeastEnrichr
Each entry lists genes annotated to a Gene Ontology biological process.

## vacuolar proton-transporting V-type ATPase complex assembly (GO:0070072)
Genes: VMA22, VMA21, PFK2, VPH2, PKR1

## negative regulation of transposition, RNA-mediated (GO:0010526)
Genes: ELG1, RTT107, RTT109, RTT103, RTT105, MMS1, RTT101, FUS3

## negative regulation of MAPK cascade (GO:0043409)
Genes: NBP2, AHK1, PTC1, STE5, FUS3

## negative regulation of Rho protein signal transduction (GO:0035024)
Genes: BAG7, BEM3, SAC7, BEM2, LRG1

## positive regulation of protein sumoylation (GO:0033235)
Genes: SPO16, ZIP1, SPO22, ZIP2, ESC2

## negative regulation of macroautophagy (GO:0016242)
Genes: XRN1, SIC1, PHO80, PHO85, KSP1, PCL5

## regulation of establishment or maintenance of cell polarity (GO:0032878)
Genes: PCL1, SFH5, BEM1, PCL9, PHO85, PCL2

## negative regulation of glycogen biosynthetic process (GO:0045719)
Genes: PCL10, PHO85, PCL8, PSK2, PSK1

## isoleucine metabolic process (GO:0006549)
Genes: ILV5, LPD1, THR1, MMF1, ILV1

## actin polymerization or depolymerization (GO:0008154)
Genes: AIP1, TPM2, TPM1, COF1, TWF1, SRV2

## establishment of mitochondrion localization (GO:0051654)
Genes: ARC18, AIM21, MDM10, JSN1, ARP2

## nuclear envelope organization (GO:0006998)
Genes: ACC1, SPO7, SHP1, MPS3, APQ12, BRL1, BRR6, NEM1

## negative regulation of phospholipid biosynthetic process (GO:0071072)
Genes: CSR1, SEC14, SPO7, PDR17, GTS1, OPI1, NEM1, UPS2

## pyrimidine-containing compound salvage (GO:0008655)
Genes: CDD1, URH1, FCY1, URK1, FUR1

## protein geranylgeranylation (GO:0018344)
Genes: CDC43, MRS6, RAM2, BET4, BET2

## regulation of adenylate cyclase activity (GO:0045761)
Genes: BCY1, RAS1, IRA1, RAS2, SRV2

## cellular response to cold (GO:0070417)
Genes: SPT23, TIR2, ATH1, IRA2, MSN2, MGA2, MSN4

## peroxisome inheritance (GO:0045033)
Genes: PEX19, INP2, INP1, PEX3, MYO2

## ribosome-associated ubiquitin-dependent protein catabolic process (GO:1990116)
Genes: RKR1, CDC48, RQC1, UFD1, RQC2, UBR1, NPL4

## protein import into mitochondrial intermembrane space (GO:0045041)
Genes: HSP60, HOT13, YME1, ERV1, YTA12, HSP10, MIC60, MIA40

## tyrosine metabolic process (GO:0006570)
Genes: ARO9, TYR1, ARO7, ARO8, HFD1

## positive regulation of translational initiation (GO:0045948)
Genes: HYP2, RPB7, RPB4, PET309, CDC123

## phosphatidylethanolamine biosynthetic process (GO:0006646)
Genes: CKI1, PSD2, CPT1, EPT1, PSD1, ECT1, EKI1

## peptidyl-serine dephosphorylation (GO:0070262)
Genes: PTC5, CDC55, SIT4, PTC6, PPH21, PPH22

## termination of RNA polymerase I transcription (GO:0006363)
Genes: ISW1, REB1, NSI1, GRC3, RPA12, CHD1

## transcriptional start site selection at RNA polymerase II promoter (GO:0001174)
Genes: SUA7, TAF14, HMO1, SSU72, REB1, TFG2, TFG1

## peroxisome fission (GO:0016559)
Genes: FIS1, CAF4, MDV1, RPN11, MGM1, PEX11, DNM1, VPS1

## allantoin catabolic process (GO:0000256)
Genes: DAL82, DAL7, DUR1, DAL4, DAL3, DAL2, DAL1

## base-excision repair, AP site formation (GO:0006285)
Genes: NTG2, UNG1, OGG1, NTG1, MAG1

## mitochondrial translational initiation (GO:0070124)
Genes: IFM1, AIM23, MRP51, AEP3, MRP21, RSM28, AEP2

## nuclear division (GO:0000280)
Genes: TUB4, TUB3, DBF2, TUB1, EBP2

## negative regulation of phosphorylation (GO:0042326)
Genes: RAD53, YIH1, GPB1, NCE102, GAL80

## heteroduplex formation (GO:0030491)
Genes: RAD54, RFA2, RAD51, RFA3, RAD57, RFA1, RAD55, RDH54

## ubiquitin-dependent catabolism of misfolded proteins by nucleus-associated proteasome (GO:0071630)
Genes: CDC48, SIS1, SAN1, STS1, VMS1

## regulation of transcription involved in G2/M transition of mitotic cell cycle (GO:0000117)
Genes: NDD1, RPD3, SIN3, FKH1, MCM1, FKH2

## negative regulation of chromatin silencing at rDNA (GO:0061188)
Genes: CTI6, RXT2, SDS3, RPD3, SIN3, DEP1, PHO23, SAP30

## regulation of phosphorylation of RNA polymerase II C-terminal domain (GO:1901407)
Genes: CTK2, RTF1, CCL1, ESS1, RAT1, BUR2, PAF1, SSN8

## plasma membrane organization (GO:0007009)
Genes: AIM25, RVS161, ARV1, HSP12, NCE102, HOR7, MVP1, RVS167

## positive regulation of actin cytoskeleton reorganization (GO:2000251)
Genes: SSK2, PEA2, SSK1, BNR1, SPA2, BUD6, BNI1

## protein urmylation (GO:0032447)
Genes: NCS6, NCS2, URM1, ELP2, UBA4, ELP6, URE2


Collection: GO Biological Process 2018
